# response to temperature stimulus

Organism: Mus musculus
Source: Gene Ontology annotations
Aspect: biological process
Evidence codes: IDA direct assay; IEA electronic annotation; IEP expression pattern; IMP mutant phenotype; ISO sequence orthology

Any process that results in a change in state or activity of a cell or an organism (in terms of movement, secretion, enzyme production, gene expression, etc.) as a result of a temperature stimulus.

Genes annotated directly (14):
- Comt (catechol-O-methyltransferase): acts upstream of or within, IMP PMID:24591155
- Trpv3 (transient receptor potential cation channel, subfamily V, member 3): acts upstream of or within, IDA PMID:12016205; IDA PMID:15194687
- Top1 (topoisomerase (DNA) I): involved in, IEA
- Hmgcs2 (3-hydroxy-3-methylglutaryl-Coenzyme A synthase 2): involved in, IEA
- Atp1a3 (ATPase, Na+/K+ transporting, alpha 3 polypeptide): acts upstream of or within, IMP PMID:20850480
- Kcnq2 (potassium voltage-gated channel, subfamily Q, member 2): acts upstream of or within, IMP PMID:24687876
- Acot11 (acyl-CoA thioesterase 11): involved in, IEP PMID:11696000
- Ucp1 (uncoupling protein 1 (mitochondrial, proton carrier)): involved in, IMP PMID:19187776
- Aldh18a1 (aldehyde dehydrogenase 18 family, member A1): involved in, ISO; IEA
- Trpv2 (transient receptor potential cation channel, subfamily V, member 2): acts upstream of or within, ISO PMID:10201375
- Rnf170 (ring finger protein 170): acts upstream of or within, IMP PMID:26433933
- Trpm8 (transient receptor potential cation channel, subfamily M, member 8): acts upstream of or within, IDA PMID:11893340
- P2rx3 (purinergic receptor P2X, ligand-gated ion channel, 3): acts upstream of or within, IMP PMID:11069182
- Gm15551 (predicted gene 15551): acts upstream of or within, IMP PMID:35645339

Further genes annotated to more specific terms (168):
Abraxas2 Acadl Acadm Acadvl Adora1 Adrb1 Adrb2 Adrb3 Agt Akt1 Ano1 Ano3 Appl2 Arpp21 Arrb2 Asic3 Atxn3 Bag3 Bltp1 Calca Cartpt Casq1 Cdh8 Ces1d Cetn1
Chrna7 Cidea Cirbp Ckm Clpb Cntnap2 Crnn Cryaa Cryab Cxcl12 Cxcr4 Daxx Dhx36 Dhx9 Disc1 Dnaja1 Dnaja2 Dnaja3 Dnaja4 Dnajb1 Dnajc3 Drgx Eef1d Eif2ak3 Eif2ak4
Eif2b1 Eif2b2 Eif2b3 Eif2b4 Eif2b5 Eif2s1 Ephb1 Fcor Fgf1 Gclc Grik2 Hikeshi Hmox1 Hpcal4 Hsbp1 Hsbp1l1 Hsf1 Hsf3 Hsp90aa1 Hsp90ab1 Hspa1a Hspa1b Hspa2 Hspa8 Hspb1
Hspb2 Hspb6 Hspd1 Htr2a Htra2 Ier5 Igf1 Il1a Il1r1 Irak1 Jund Kcnk4 Lipa Lipe Lncbate10 Lrp11 Lxn Map2k7 Mcrip2 Metrnl Mmp24 Mtor Myof Nf1 Nfe2l1
Ngfr Nmi Nos1 Nr2f6 Nrg1 Ntrk1 Ntsr1 Nup160 Opn4 Osm Pawr Pcsk1n Pdcd6 Pdcl3 Pirt Plac8 Plin1 Pmp22 Prdm12 Prkaa1 Prkaca Psip1 Rasa3 Rbbp7 Rbm3
Rho Rnf34 Saxo1 Scara5 Scn10a Scn11a Scn2b Scn9a Scrn3 Slc12a5 Slc25a27 Slc27a1 Slc52a3 Slc9a1 Slco1b2 Slu7 Sod1 St8sia1 Stac Stub1 Sumo1 Tac1 Tac4 Tcim Tfec
Thra Tlr4 Tmem135 Tpr Trp53inp1 Trpa1 Trpm2 Trpv1 Trpv4 Ucp2 Ucp3 Vcp Vgf Wdr47 Xylt1 Ywhae Zfp516 Zfp976

Identifier: GO:0009266
Synonyms: response to thermal stimulus
Parent terms: is a response to abiotic stimulus
Child terms with annotated genes: response to heat (96); response to cold (53); detection of temperature stimulus (35); thermosensory behavior (2); thermotaxis (2); cellular response to temperature stimulus (2)
